GNG10
Homo sapiens, miEAA, NPInter mature

microRNAs (22):
hsa-miR-548v, hsa-miR-127-3p, hsa-miR-107, hsa-miR-99b-3p, hsa-miR-1184, hsa-miR-544a, hsa-miR-761, hsa-miR-653-5p, hsa-miR-502-3p, hsa-miR-4324, hsa-miR-622, hsa-miR-103a-2-5p, hsa-miR-769-3p, hsa-miR-1226-3p, hsa-miR-500b-5p, hsa-miR-1267, hsa-miR-1278, hsa-miR-22-3p, hsa-miR-214-3p, hsa-miR-101-3p, hsa-miR-362-3p, hsa-miR-140-3p
